Organism: Homo sapiens
Source: Enrichr library MAGMA Drugs and Diseases
Set type: genes mapped to variants associated with a trait
Resource: https://github.com/nybell/drugsets/tree/main/DATA/GENESETS

Genes (10):
- ASL (argininosuccinate lyase)
- NOS2 (nitric oxide synthase 2)
- ARG2 (arginase 2)
- SLC7A1 (solute carrier family 7 member 1)
- NOS3 (nitric oxide synthase 3)
- GPRC6A (G protein-coupled receptor class C group 6 member A)
- SLC7A4 (solute carrier family 7 member 4)
- ASS1 (argininosuccinate synthase 1)
- SLC7A3 (solute carrier family 7 member 3)
- AZIN2 (antizyme inhibitor 2)

Gene set: Erectile Dysfunction
